# somatic cell DNA recombination

Organism: Mus musculus
Source: miEAA, miRPathDB GO Biological process mature

microRNAs (1):
mmu-miR-3078-5p
